Organism: Homo sapiens
Source: ChEA3, Enrichr query co-occurrence library
Content: the 300 genes that most often appear with the factor in gene lists submitted for enrichment analysis

Co-occurring genes (298):
GDF15, NCOA3, BHLHE40, DDR2, MRPS12, EGR1, FANCA, ZNF48, FBXL19, ZNF646, SETD1A, POLR1B, HOOK2, TRMT61A, PKN1, SPATA2L, MRPL41, BCKDK, MYC, SMIM29, SIVA1, PIGQ, DDIT4, ABCB1, DGKQ,
ARMC5, POLR1G, UBALD1, FSCN1, AURKB, TSSC4, ZNF787, PXDN, SRCAP, JUN, UBE2S, RPUSD1, PIEZO1, RAB40C, SLC25A22, NEURL1, CCDC85B, NUBP2, NME3, INF2, TRIM28, TBL3, CHPF, RNPS1, ETF1,
ID1, POLR2A, LDLR, LZTS2, JUNB, NOC4L, SIX5, PDLIM2, RNF126, LMNA, COPE, BCAR1, SIRT6, SPPL2B, DLGAP5, DDX49, TBC1D10B, IER5L, SPHK2, MRPS7, GAK, E4F1, RARA, GADD45B, DMWD,
IER2, CTU2, LRIG1, PRKCSH, TRAF3, SLC75A1, FASN, CDT1, H2AX, SAC3D1, TRIM8, EXOSC4, NCOR2, CTSB, RRS1, TMEM175, POP7, DCTPP1, SLC19A1, CHMP6, FEM1C, TRIB3, IGF2BP3, DOHH, MEPCE,
TOMM40, ZNHIT2, TUBB3, LRFN4, MELTF, ADRM1, THOP1, FBRSL1, HSPB1, CORO1A, HSD3B7, DUSP5, BRAT1, MBD3, LSM7, PRSS8, ARMC6, HOMER3, SLC16A3, PWWP2B, PRMT1, CDKN1A, IRF2BP1, NCLN, ARHGDIA,
CLCN7, MAP1S, BCL7C, PSMB10, SLC7A5, ZNRD2, ATAD3A, MAP4K4, SSBP4, COL18A1, PES1, MPDU1, TIGD5, RRP12, TRABD, ID3, TMEM201, GTPBP4, PLEC, NR4A1, CEBPB, RUVBL2, DLEC1, NR2F6, IER3,
ZNF598, SCAND1, EPN1, ALDOA, STX4, ANTKMT, TGIF1, LRWD1, ZNF628, PPP4C, TSPAN4, RECQL4, HMGA1, ZNF579, TTYH3, WDR18, DDX21, GNPDA1, PDLIM7, RANGAP1, LMNB1, DNPEP, FOS, TNFRSF12A, MRPS34,
ALDH16A1, XAB2, PPAN, NFKBIL1, CCDC86, NOTCH1, ISG15, SERTAD1, MIDN, CD68, TSPO, GPNMB, PMF1, CCND1, CCDC124, SMARCA4, PKMYT1, EHMT2, SH3GL1, AURKAIP1, NOL6, DHX37, SLC1A5, RNASEH1P1, POPDC1,
TCF7L1, SF3A2, OSER1, SPSB3, ZNF580, ITM2C, MAZ, YDJC, ZNF205, YJU2, KAT8, CDCA5, FBRS, BAG3, GIPC1, ZC3H3, TEDC1, TEDC2, IFI16, PUS1, HHAT, NSUN5, PHLDA2, S100A9, EIF5A,
ZNF768, POLR2E, PUF60, ZNF593, SLC52A2, ACOT7, CHD6, HRAS, DAPK3, DUSP6, TELO2, KLF16, SESN2, IDUA, FBXO46, IRS2, CSTB, TK1, BIRC5, LONP1, NR5A1, PUSL1, SYMPK, SERPINH1, CAPN15,
KLC2, MLF2, POLD1, ADM, RABEP2, IRF7, ATP5F1D, FAAP100, ZNF771, HCFC1R1, PPP1R15A, YIF1B, TPBG, RBM14, WDR74, ZNF296, CCDC106, BANP, SMAD3, RRM2, FDFT1, THOC6, RHBDD3, SNAPC4, PRNP,
NFKBIB, GATAD2A, CCAR2, PDPK1, REXO1, JUND, TUBB4B, GNB2, MCM7, RELB, PLEKHG4, CSRNP1, PYCR3, SNRPB, TNRC18, EXOSC5, AKT1S1, PNPLA6, MAP2K2, SENP3, DUSP12, MFSD12, NTHL1

Transcription factor: ZNF668 (zinc finger protein 668)
